GO term: Golgi to vacuole transport
Species: Bos taurus
Database: Gene Ontology annotations
Description: The directed movement of substances from the Golgi to the vacuole.
Identifier: GO:0006896
Synonyms: Golgi to vacuole vesicle-mediated transport
Parent terms: is a post-Golgi vesicle-mediated transport; is a vacuolar transport
Child terms with annotated genes: Golgi to lysosome transport (9)
Aspect: biological process
Evidence codes: IBA biological aspect of ancestor; IEA electronic annotation

Genes annotated directly (3):
- AP3S1 (adaptor related protein complex 3 subunit sigma 1): involved in, IEA
- AP3S2 (adaptor related protein complex 3 subunit sigma 2): involved in, IEA
- F1N380: involved in, IEA

Genes annotated directly: involved in, IBA (7):
AP1M1, AP1M2, AP2M1, AP3D1, AP3M1, AP3M2, VTI1B

Further genes annotated to more specific terms (9):
AP1G1, AP4M1, CCDC91, CLN3, GAK, IGF2R, LAMP1, LAPTM5, M6PR
